# linoleate 9S-lipoxygenase activity

Organism: Homo sapiens
Source: Gene Ontology annotations
Aspect: molecular function
Evidence codes: IEA electronic annotation; ISS sequence or structural similarity

Catalysis of the reaction: linoleate + O2 = (9S,10E,12Z)-9-hydroperoxy-10,12-octadecadienoate.

Genes annotated directly (2):
- ALOX12B (arachidonate 12-lipoxygenase, 12R type): enables, ISS; IEA
- ALOX15B (arachidonate 15-lipoxygenase type B): enables, IEA

Identifier: GO:1990136
Synonyms: linoleate:oxygen 9S-oxidoreductase activity
Parent terms: is a oxidoreductase activity, acting on single donors with incorporation of molecular oxygen, incorporation of two atoms of oxygen
